Organism: Homo sapiens
Source: Harmonizome dataset Reactome Pathways 2014
Set type: pathway

Genes (67):
TREM2 PLXNA4 RHOG FARP2 DPYSL5 CFL1 CDK5R1 FYN SEMA6A PLXNA1 PAK1 DPYSL3 PAK2 FES SEMA4D PLXND1 ERBB2 ITGB1 HSP90AA1 PLXNA2 RRAS HSP90AB1 CD72 RHOC ARHGEF11
LIMK2 SEMA3E PLXNB1 PTPRC SEMA3A MET MYH11 DPYSL4 RND1 ROCK2 TYROBP SEMA4A CRMP1 RHOB CDC42 MYL9 CDK5 GSK3B ARHGAP35 MYH14 TLN1 PAK3 ARHGEF12 MYH9 RAC1
MYL6 PLXNA3 PLXNB3 MYL12B SEMA7A RAC2 RHOA ITGA1 PIP5K1C PLXNC1 MYH10 NRP1 SEMA5A DPYSL2 SEMA6D ROCK1 LIMK1

Gene list: Semaphorin interactions
Link: http://www.reactome.org/PathwayBrowser/#/R-HSA-373755
